# negative regulation of skeletal muscle satellite cell proliferation

Organism: Xenopus tropicalis
Source: Gene Ontology annotations
Aspect: biological process
Evidence codes: IBA biological aspect of ancestor

Any process that stops, prevents or reduces the frequency, rate or extent of satellite cell proliferation.

Genes annotated directly (1):
- akirin1 (akirin 1): involved in, IBA

Identifier: GO:1902723
Synonyms: down regulation of satellite cell proliferation; down-regulation of satellite cell proliferation; downregulation of satellite cell proliferation
Parent terms: is a regulation of skeletal muscle satellite cell proliferation; is a negative regulation of skeletal muscle cell proliferation
Regulates: negatively regulates skeletal muscle satellite cell proliferation
